# RMND5A

Organism: Homo sapiens
Source: Enrichr library BioPlex 2017
Set type: proteins that physically interact with the named protein or belong to its complex
Resource: http://bioplex.hms.harvard.edu/

Genes (27):
- TIGD5 (tigger transposable element derived 5)
- CCDC120 (coiled-coil domain containing 120)
- GID8 (GID complex subunit 8 homolog)
- BMP1 (bone morphogenetic protein 1)
- PRG2 (proteoglycan 2, pro eosinophil major basic protein)
- PRICKLE3 (prickle planar cell polarity protein 3)
- MRPL4 (mitochondrial ribosomal protein L4)
- PRG3 (proteoglycan 3, pro eosinophil major basic protein 2)
- RANBP10 (RAN binding protein 10)
- MAEA (macrophage erythroblast attacher, E3 ubiquitin ligase)
- ARMC8 (armadillo repeat containing 8)
- TENT4A (terminal nucleotidyltransferase 4A)
- CRIPTO (cripto, EGF-CFC family member)
- YPEL5 (yippee like 5)
- WDR26 (WD repeat domain 26)
- MKLN1 (muskelin 1)
- HTRA2 (HtrA serine peptidase 2)
- NDUFS6 (NADH:ubiquinone oxidoreductase subunit S6)
- PIGT (phosphatidylinositol glycan anchor biosynthesis class T)
- RANBP9 (RAN binding protein 9)
- GID4 (GID complex subunit 4 homolog)
- IKZF1 (IKAROS family zinc finger 1)
- ZMYND19 (zinc finger MYND-type containing 19)
- JPH4 (junctophilin 4)
- INSL6 (insulin like 6)
- WARS2 (tryptophanyl tRNA synthetase 2, mitochondrial)
- TCEAL9 (transcription elongation factor A like 9)
